Cppappp
Caenorhabditis elegans, WormBase anatomy annotations

Embryonic cell of pedigree Cppappp.

Identifier: WBbt:0006419
Parent terms: is a body wall muscle cell from C lineage; is a embryonic cell; is a VMR

Genes expressed here (3):
- hlh-1 (Myoblast determination protein 1 homolog): WBPaper00001358; WBPaper00002044
- hcp-3 (Histone H3-like centromeric protein hcp-3): uncertain, WBPaper00005281
- pha-1 (F-box domain-containing protein;FTH domain-containing protein): WBPaper00002047
